Organism: Homo sapiens
Source: DSigDB
Evidence: ChEMBL activity

Targets (3):
- GAA (alpha glucosidase): Potency 3162.3 nM
- KDM4E (lysine demethylase 4E): Potency 14125.4 nM
- POLB (DNA polymerase beta): Potency 8912.5 nM

Compound: RUTIN
